# Sarcosinemia

Organism: Homo sapiens
Source: Enrichr library Rare Diseases AutoRIF ARCHS4 Predictions
Set type: genes associated with a disease
Resource: https://amp.pharm.mssm.edu/geneshot/

Genes (200):
CYP2D6, RP5-966M1.6, APOF, CFHR1, SLC25A47, CYP2C8, NR1I2, MASP2, CYP2B6, FGL1, GC, APOC2, SLCO1B1, C8A, CYP4A22, GCGR, ASGR2, OIT3, FCN2, GLYATL1, PCK2, GBP7, C4A, AZGP1P1, FMO3,
AGXT, HYAL1, AOX1, C5, UGT1A4, PCK1, UROC1, SERPINF2, CYP1A2, GNMT, HAO2, CFHR5, GLYAT, ALDH1L1, APOC4, HPX, HP, GLYCTK, F12, A1CF, CYP2C9, RBP4, ITIH4, CRYAA, MTND4P20,
C4BPA, PLGLB2, AGXT2, APOH, UGT1A3, ABCC6, CYP2A6, KLKB1, UGT2B15, SLC22A1, ADH4, UGT1A9, G6PC1, SLCO1B3, ITIH1, ANGPTL3, ORM1, HABP2, RBP5, APCS, AKR1C4, SLC2A2, SLC10A1, C3, ARG1,
TMPRSS6, INHBC, PLG, ABCB4, AADAC, RP4-608O15.3, F9, F11, FGA, SLC22A10, UGT1A1, SLC28A1, PON1, APOA5, VTN, FETUB, OTC, GCKR, ALDH8A1, HRG, SAA4, HAO1, DAO, MST1, SLC22A7,
PAH, F2, SERPINC1, CPN2, ABCB11, FTCD, SERPINA10, TAT, CYP2C18, APOC1, TST, SERPINA4, ACSM2B, A1BG, HNF4A, SLC38A3, GATM, SERPIND1, HGD, AMBP, ADH1C, C6, TDO2, ADH1A, DPYS,
KNG1, CFHR3, CYP4A11, CFHR2, TF, PRODH2, TFR2, GJB1, ABCG8, UGT2B27P, SHMT1, PCSK6, ALDH4A1, BAAT, CYP4F2, ASGR1, PIPOX, GYS2, HSD17B6, F7, RP11-35N6.6, PGLYRP2, ACOX2, HGFAC, CYP2E1,
SLC27A2, NAT2, APOC4-APOC2, ASL, HPR, MLXIPL, ACOT12, BHMT, AMDHD1, EHHADH, CPB2, ABCG5, ADH1B, ACSM2A, LPA, RDH16, C3P1, C2, C9, BHMT2, FGG, RGN, F13B, FGB, SDS,
PROC, ACSM5, APOC3, CFHR4, MBL2, SULT2A1, CYP8B1, HPN, UGT2B10, SEC16B, SLC27A5, UGT2B4, UGT2B7, CYP2C19, ITIH3, ADH6, ORM2, ALB, HPD, AFM, C8B, ENTPD5, ANG, MAT1A, HMGCS2
